forelimb digit 3
Mus musculus, Alliance of Genome Resources curated wild-type expression

Identifier: EMAPA:17435
Parent terms: is a forelimb digit; is a limb digit 3
Child terms with annotated genes: forelimb digit 3 mesenchyme (23); forelimb digit 3 skin (1); forelimb digit 3 metacarpal (10); forelimb digit 3 phalanx (47)
Aspect: anatomical structure

Genes expressed here (26):
- Dach1 (dachshund family transcription factor 1): (TS20, RNA in situ) PMID:9915577; (TS21, RNA in situ) PMID:9915577
- Ssc5d (scavenger receptor cysteine rich family, 5 domains): (TS25, RT-PCR) PMID:41145595
- Has2 (hyaluronan synthase 2): (TS25, RT-PCR) PMID:41145595
- Papss2 (3'-phosphoadenosine 5'-phosphosulfate synthase 2): (TS23, RNA in situ) PMID:21267068
- Bmp4 (bone morphogenetic protein 4): (TS20, RNA in situ) PMID:23913870
- Myo10 (myosin X): (TS21, knock-in reporter) PMID:30679680; (TS20, knock-in reporter) PMID:30679680
- Tbx15 (T-box 15): (TS23, knock-in reporter) PMID:15652702; (TS23, RNA in situ) PMID:15652702
- Tmem97 (transmembrane protein 97): (TS23, RNA in situ) PMID:21267068
- Foxf2 (forkhead box F2): (TS20, RNA in situ) PMID:14745957
- Bcat1 (branched chain aminotransferase 1, cytosolic): (TS25, RT-PCR) PMID:41145595
- Sall1 (spalt like transcription factor 1): (TS21, RNA in situ) PMID:11231076
- Prickle1 (prickle planar cell polarity protein 1): (TS20, RNA in situ) PMID:23913870
- Angptl1 (angiopoietin-like 1): (TS25, RT-PCR) PMID:41145595
- Ltv1 (LTV1 ribosome biogenesis factor): (TS23, RNA in situ) PMID:21267068
- Acvr1 (activin A receptor, type 1): (TS22, RNA in situ) PMID:33217406; (TS21, RNA in situ) PMID:33217406; 1 more
- Irx2 (Iroquois homeobox 2): (TS21, RNA in situ) PMID:20408909; (TS20, RNA in situ) PMID:20408909
- Ccn3 (cellular communication network factor 3): (TS25, RT-PCR) PMID:41145595
- Zfp704 (zinc finger protein 704): (TS22, knock-in reporter) PMID:17693064
- Itm2a (integral membrane protein 2A): (TS25, RT-PCR) PMID:41145595
- Ihh (Indian hedgehog): (TS20, RNA in situ) PMID:23913870; (TS23, RNA in situ) PMID:23913870
- Galnt5 (polypeptide N-acetylgalactosaminyltransferase 5): (TS25, RT-PCR) PMID:41145595
- Dlk1 (delta like non-canonical Notch ligand 1): (TS25, RT-PCR) PMID:41145595
- Rprm (reprimo, TP53 dependent G2 arrest mediator candidate): (TS20, RNA in situ) PMID:34254395
- Rian (RNA imprinted and accumulated in nucleus): (TS25, RT-PCR) PMID:41145595
- Aspn (asporin): (TS23, RNA in situ) PMID:11152695
- Irx1 (Iroquois homeobox 1): (TS20, RNA in situ) PMID:20408909; (TS21, RNA in situ) PMID:20408909

Further genes annotated to more specific terms (68):
Acot6, Adam12, Bnip3, Btbd3, Caly, Camkv, Cenps, Col27a1, Col2a1, Col8a1, Col9a1, Crispld1, Cspg4, Cthrc1, Cytl1, Daam2, E330013P04Rik, Enpp2, Erg, Fgfrl1, Fibin, Foxc1, Foxp2, Foxq1, Gli1,
Gli3, H2-T22, Hoxa13, Hoxd12, Il16, Ism1, Jdp2, Loxl3, Mn1, Ndrg2, Nedd9, Ntm, Podn, Pou3f3, Ptch1, Pth1r, Rab28, Runx2, Runx3, Sec16b, Serinc5, Serpine2, Slc27a1, Slc38a6, Sned1,
Sox9, Spmip6, Stard3nl, Stc1, Synpo, Tcam1, Tgfbi, Tgif2, Thsd7a, Tmem50b, Tox, Trmt10c, Tut7, Utrn, Wscd2, Wwp2, Zfp469, Zim1
